Organism: Homo sapiens
Source: miEAA, miRTarBase mature

microRNAs (59):
- hsa-let-7a-5p
- hsa-let-7b-5p
- hsa-let-7c-5p
- hsa-let-7d-5p
- hsa-let-7e-5p
- hsa-let-7f-5p
- hsa-let-7g-5p
- hsa-let-7i-5p
- hsa-miR-106a-5p
- hsa-miR-106b-5p
- hsa-miR-122-5p
- hsa-miR-1244
- hsa-miR-1271-5p
- hsa-miR-140-3p
- hsa-miR-17-5p
- hsa-miR-182-5p
- hsa-miR-196a-5p
- hsa-miR-196b-5p
- hsa-miR-199a-3p
- hsa-miR-199b-3p
- hsa-miR-20a-5p
- hsa-miR-20b-5p
- hsa-miR-215-3p
- hsa-miR-222-5p
- hsa-miR-27a-3p
- hsa-miR-27a-5p
- hsa-miR-27b-3p
- hsa-miR-3120-5p
- hsa-miR-3129-5p
- hsa-miR-329-5p
- hsa-miR-3613-3p
- hsa-miR-4257
- hsa-miR-4280
- hsa-miR-4458
- hsa-miR-4464
- hsa-miR-4500
- hsa-miR-4512
- hsa-miR-4668-5p
- hsa-miR-4700-3p
- hsa-miR-4748
- hsa-miR-498-5p
- hsa-miR-5007-5p
- hsa-miR-504-3p
- hsa-miR-505-3p
- hsa-miR-513b-3p
- hsa-miR-519d-3p
- hsa-miR-526b-3p
- hsa-miR-541-5p
- hsa-miR-548v
- hsa-miR-6753-3p
- hsa-miR-6773-3p
- hsa-miR-6777-3p
- hsa-miR-6888-3p
- hsa-miR-7107-3p
- hsa-miR-7150
- hsa-miR-93-5p
- hsa-miR-936
- hsa-miR-96-5p
- hsa-miR-98-5p

microRNA set: ACER2
